# H3K36me3_Mobilized CD34 Primary Cells

Organism: Homo sapiens
Source: Harmonizome dataset Roadmap Epigenomics Histone Modification Site Profiles
Set type: histone modification site profile
Association: gene-histone modification site profile associations by modification of histone near gene in cell or tissue
Measurement: histone DNA-binding by ChIP-seq

Genes (259):
LOC100129931, SNORD83A, PLAC8L1, SNORD11B, R3HDM2, CTAGE7P, SNORD88B, SNORA70B, ITPRIP, DISC2, EPGN, SNORA25, MIR4701, MIR19B2, MIR27A, MIR1322, MIR3922, MIR103A2, SCARNA14, TAS2R4, POU5F2, LOC100506548, MIR4718, RPL13P5, OR10AD1,
ITGB1BP2, SNORA74B, MIR4263, CYCSP52, MIR1307, SNORD15B, RNY5, SNORD88A, MIR877, GVINP1, MIR550B1, MIR103B1, RPL13AP6, MIR4690, ITPK1-AS1, DST, SNORD105B, MIR26A2, MIR103B2, MIR103A1, MIR637, MIR671, SCARNA5, SNORD88C, SNORD4B,
SNORD119, MIR601, MORN3, SNORA55, LPAR6, ANP32A-IT1, TUBA3D, SNORA31, SNORA70G, MIR1226, MIR4730, POLN, PCDHB8, MIR4315-2, MIR4751, MIR4728, MIR4484, SNORD116-11, NANOS3, MIRLET7C, LOC100507577, MIR146A, PGBD3, LCOR, FOXO3B,
PHLPP2, MIR4467, MIR3687-1, MIR363, MIR92A2, MIR4632, HSP90AB4P, MIR140, MIR3127, SNORD58C, IGBP1P1, FBXO22-AS1, DTX2P1-UPK3BP1-PMS2P11, EGFL7, MIR4775, MIR382, MAB21L2, KCTD4, LOC100130880, ZNF404, MIR186, A1BG, LOC441455, MIR568, SNORD124,
MIR4458, SNORA22, RRH, MIR3942, MIR4648, C21orf91-OT1, SNORA54, GPR174, MIR3158-1, SND1-IT1, MIR4667, SNORA67, SNORD35A, MIR23A, MIR641, CCDC120, AGER, MIR4695, FILIP1L, RPL19P12, AGPAT4-IT1, MIR18B, MIR30D, ABHD16B, LOC100130705,
FLJ42393, ZBED10P, MIR4633, LOC286367, MIRLET7D, MIR553, TAS2R5, MIR134, OCLM, ZNF106, AKR7A2P1, SLED1, FANK1, ZNF137P, CBY3, GABRR2, SNORD1B, MIR4700, ANGPTL3, SNORD7, MIR2278, LOC100303749, UTRN, DENND4C, SNORD10,
SNORD30, MIR922, SNORD97, MIR4473, IQCN, SNORA59A, LOC100506730, FLJ44635, ZPBP2, SNORA64, LOC100506314, MIR548J, SNORD29, SNORD42A, SNORD66, RPS10P7, MIR21, SPATA25, KDM6B, MIR4304, MTCL2, MIR4315-1, SNORD31, PTTG3P, MIR766,
SCARNA15, SNORD22, YY2, MIR32, SNORD34, SH3GL1P2, KLRB1, MIR331, HIGD1C, C6orf163, ELMO3, PRKD3, NBPF10, CATSPER2, TTTY10, MIR551A, DSTNP2, TULP4, MIR320D1, MIR5047, MIR195, MIR487A, MIR223, GOLGA2P5, SNORA10,
ROCK1P1, LINC00174, CNTRL, MIR326, ZMAT2, SNORD33, SNORD17, SNORD89, SPDYE3, MIR4298, SNORA72, SNORD11, PDE4DIP, MIR4685, SNORD18C, MIRLET7F1, CFLAR-AS1, SNORA3B, ZGLP1, LRRTM2, CRIPAK, MIR107, DKFZP586I1420, HAL, MIRLET7B,
MIR328, ZNF714, MIR142, BRD4, DPRXP4, MAP3K2, MIR3121, MIR4763, MIR3173, RPA4, COL10A1, HOXB6, SNORD127, SPHAR, NRON, TMED10P1, RGL4, MIR548D1, DPH3P1, LOC728989, LINC01963, C9orf153, FKBP1AP1, SNX16, MIR4653,
SNORA59B, MIR106A, LOC90834, MIR30C1, A1BG-AS1, MIR4689, MIR942, MIR20B, MIR4305
